synapse maturation
Homo sapiens, miEAA, miRPathDB GO Biological process mature

microRNAs (10):
hsa-miR-1343-5p, hsa-miR-193b-3p, hsa-miR-3150a-3p, hsa-miR-3175, hsa-miR-381-5p, hsa-miR-491-5p, hsa-miR-6763-5p, hsa-miR-6825-5p, hsa-miR-939-5p, hsa-miR-941
